Organism: Homo sapiens
Source: Enrichr library Rare Diseases GeneRIF ARCHS4 Predictions
Set type: genes associated with a disease
Resource: https://www.ncbi.nlm.nih.gov/gene/about-generif

Genes (200):
ABCC1 ABL1 AC090094.1 ACTN1 ACTN4 ADAM33 ADAM9 ADAMTS2 ADGRA2 AFAP1 ANGPTL2 ANKRD52 ARHGEF17 BCAR1 BCL9L BGN BMP1 CALD1 CALU CAPN2 CAVIN1 CCDC80 CCN1 CCN2 CCND1
CD151 CD248 CDC42BPB CDC42EP1 CDH11 CEMIP CHPF CHPF2 CKAP4 CLIC4 CLMP CNOT12 COL12A1 COL16A1 COL1A1 COL1A2 COL4A2 COL5A1 COL5A2 COL6A1 COL6A2 COL6A3 COPZ2 CREB3L1 CRIM1
CRTAP CTHRC1 CYB5R3 CYTH3 DDR2 DKK3 EFEMP2 EHD2 EMILIN1 EVC EXT1 EXT2 FBLN2 FBLN5 FBN1 FKBP10 FKBP9 FLNA FN1 FRMD6 FSTL1 GALNT10 GALNT2 GALNT5 GANAB
GAS6 GNG12 GPC1 GREM1 HDLBP HEG1 HTRA1 IGFBP4 IGFBP6 INF2 INPPL1 IRS1 ITGA11 ITGA3 ITGB1 ITGB5 ITGBL1 KIRREL1 LAMB1 LAMB2 LAMC1 LAMP1 LASP1 LGALS1 LMNA
LMO7 LOX LOXL1 LOXL2 LRP1 LRP10 LTBP1 LTBP2 MARVELD1 MFGE8 MGAT4B MICAL2 MMP14 MMP2 MPRIP MRC2 MRGPRF MXRA5 MXRA8 MYH9 MYL9 MYLK MYO1C MYOF NBL1
NCOR2 NDST1 NFE2L1 NIBAN2 NID1 NID2 NT5E NTN4 NUCB1 OSMR P3H3 P4HB PARVA PCDHGB5 PCOLCE PDCD1LG2 PDGFRB PDLIM7 PIEZO1 PLCB3 PLOD1 PLOD3 PLXNB2 POFUT2 PRRX2
PTK7 PVR PXDC1 PXDN RAB11FIP5 RCN3 RECK RHBDF1 RHOC RRAS RRBP1 SCARF2 SDF4 SEC24D SEC61A1 SERPINH1 SH3BP4 SH3PXD2A SHC1 SLC12A4 SLC39A13 SLC39A7 SLC4A2 SNX33 SPARC
SSC5D STC2 SURF4 SYDE1 TAGLN TGFB1I1 TGFBI THBS1 TIMP2 TMEM214 TNFRSF12A TNS3 TPM4 TRAM2 TRIO TSPAN4 TUBB6 TWIST2 VASN VEGFC WDR1 WNT5B ZC3H7B ZDHHC5 ZNF469

Set: Sclerosteosis
